Organism: Xenopus tropicalis
Source: Xenbase phenotype annotations

Genes whose perturbation gives this phenotype (4):
- crx (cone-rod homeobox): morpholino injection PMID:25005894
- gsc (goosecoid homeobox): morpholino injection PMID:25005894
- lhx1 (LIM homeobox 1): morpholino injection PMID:25005894
- otx2 (orthodenticle homeobox 2): morpholino injection PMID:25005894

Phenotype: abnormal forebrain
Abnormality of forebrain.
Identifier: XPO:0100617
Synonyms: abnormality of forebrain
